# Oliver-McFarlane syndrome

Organism: Rattus norvegicus
Source: Alliance of Genome Resources disease annotations
Evidence codes: IEA electronic annotation

A syndrome characterized by trichomegaly, severe chorioretinal atrophy and multiple pituitary hormone deficiencies that has material basis in homozygous or compound heterozygous mutation in PNPLA6 on 19p13.2.

Associated genes (2):
- Pnpla6 (patatin like domain 6, lysophospholipase): implicated via orthology, IEA based on PNPLA6 (Hsa), sws (Dme)
- Pnpla7 (patatin like domain 7, lysophospholipase): implicated via orthology, IEA based on sws (Dme)

Identifier: DOID:0111271
Synonyms: congenital trichomegaly, pigmentary retinal degeneration, and short stature; long eyelashes-intellectual disability syndrome; long eyelashes, mental retardation; long eyelashes with mental retardation; OMCS; trichomegaly, pigmentary retina degeneration, dwarfism
Parent terms: is a autosomal recessive disease; is a ptosis; is a retinitis pigmentosa; is a intellectual disability; is a syndrome; is a hypertrichosis; is a Dwarfism; is a Developmental Disabilities
